Organism: Caenorhabditis elegans
Source: ChIP-Atlas target genes
Method: ChIP-seq peaks within 1 kb of the transcription start site, averaged over public experiments; at most 1,000 genes are listed

Genes ranked by mean peak score (945):
frm-5.2, F39E9.14, C55C3.8, M162.15, srh-246, wee-1.3, Y53C12A.6, Y53C12A.11, ZC204.13, Y51B9A.5, rpa-2, C26H9A.3, mog-4, B0511.11, Y57G11C.8, ZK1053.2, Y57G11C.1130, Y20F4.8, Y62E10A.3, C53C11.4, K08D8.6, K08D8.1, ugt-24, C49A9.6, clec-9,
set-21, rpl-7A, K08F11.1, trf-2, T13G4.4, brc-1, unc-82, Y80D4G.2, Y62H9A.7, rgs-8.2, sre-47, rgs-8.1, str-52, srbc-20, Y71A12B.12, Y1A5A.1, C36E8.6, pck-2, col-72, Y8A9A.2, K08E7.8, sdz-19, fbxa-75, Y41E3.13, clec-223,
snf-7, F40E3.3, asp-19, lin-46, R186.8, R186.3, srt-28, C24B9.3, irld-1, egas-1, Y23H5B.3, ari-1.4, clc-23, ZC262.7, C04B4.6, fmo-2, vps-39, Y54B9A.1, Y81B9A.2, srx-125, Y61B8B.3, oac-12, Y43F4A.4, Y47H10A.4, rpn-11,
K07D4.2, snt-5, fbxa-221, K04F1.8, elk-2, rpl-3, nsun-2, dpm-1, rpl-18A, cyc-2.1, Y17G9B.5, spat-3, C46C2.7, F13H8.2, rpl-15, K11H12.8, K11H12.1, sto-4, tmem-132, srv-21, Y105C5A.10, ZK1055.4, EGAP9.3, his-65, his-57,
his-47, trap-3, sec-61.B, F13H8.8, srz-32, set-25, C50A2.3, mcm-3AP, czw-1, F20D12.12, W09G10.9, mvk-1, F09E5.8, bbs-5, his-66, his-58, arrd-24, W02D3.4, W02D3.13, clec-175, unc-85, his-48, C17H11.4, cyp-31A2, mec-6,
F21H12.3, csp-2, Y105C5A.1272, Y105C5A.1268, etfr-1, tyr-5, rps-24, clp-4, msrp-2, mage-1, iff-2, F54C9.14, rpl-37A, bop-1, wip-1, larp-1, gba-1, C33C12.7, tasp-1, rnf-113, K01G5.10, znf-598, Y39G8B.2, nhr-141, Y17G9B.2,
eif-3.J, rps-19, hsr-9, gpx-4, cdc-48.1, his-68, his-67, alg-5, F44E7.4, duxl-1, ZC204.14, bet-2, spcs-3, K12H4.6, K12H4.5, K12H4.3, ZK1248.17, H41C03.3, rpl-35, C06A1.6, his-4, his-3, nssp-50, panl-2, ogdh-1,
clpr-1, T27A8.7, AH10.2, nssp-40, Y73B6BL.270, cnk-1, mep-1, duo-3, F23B12.4, rpl-12, lin-54, C43G2.3, vha-13, cept-2, rpl-13A, lias-1, srx-115, serp-1.1, elpc-4, catp-1, C26B2.7, rpl-4, B0041.8, epn-1, cht-4,
egg-5, srsx-6, hsp-12.3, Y18D10A.4, F38E11.9, srsx-7, ska-3, rps-12, tba-1, cox-5B, tos-1, Y50D4A.6, rab-18, par-2, kbp-4, cpt-2, C08F8.9, vps-2, tiar-2, atp-3, F27C1.2, age-1, gcy-28, xpo-2, nol-14,
his-54, his-53, his-52, his-51, his-22, his-21, his-20, his-19, F13C5.2, rps-20, ekl-4, enu-3.1, phkb-1, smrd-1, fkb-1, Y48G10A.2, lin-66, F28F9.3, his-62, his-61, sec-61.G, Y20F4.4, F32D8.7, F32D8.13, rpl-6,
D2062.1, hsp-1, clec-196, rps-10, tmem-39, rfc-4, eef-1A.1, set-16, drr-2, F44E5.4, rps-28, Y41D4B.4, mzt-1, enu-3.3, cox-5A, clec-104, ciao-1, arv-1, cmtr-1, R05H5.4, Y105C5A.1, puf-9, atat-2, M01G12.10, cox-6B,
nduc-2, Y71H2AM.20, lsy-13, gtsf-1, gei-13, F07E5.5, sws-1, nlp-4, math-46, F59C6.18, vig-1, pnn-1, tub-2, Y71G12A.5, W09C5.12, hrpf-2, bli-6, prp-19, emb-1, K10D2.5, fbxb-71, cah-1, rps-15, nurf-1, F36A2.9,
vps-25, nra-2, lin-53, snrp-40.1, lin-42, F08G12.3, snr-4, eat-16, rnh-2, eel-1, his-18, his-17, frpr-13, eif-3.E, B0511.17, ubh-4, algn-6, ubc-15, ftt-2, algn-7, srj-38, pot-3, hsp-16.49, hsp-16.11, his-9,
his-26, his-25, his-14, his-13, his-10, his-8, his-7, T24B8.3, his-44, his-43, his-16, his-15, his-12, his-11, B0205.9, klp-6, hsp-16.1, his-50, his-49, his-28, his-27, swp-1, rpl-23, R07H5.11, drap-1,
cdk-11.2, T07A9.14, cdc-73, vps-32.1, icd-1, cdk-7, K06C4.1, F07B7.8, C56C10.7, Y39E4B.6, pqn-51, W07G1.1, T14B4.9, T14B4.3, K11D12.14, swsn-7, rpl-11.2, W06H8.6, F54B11.11, pals-22, C29F9.2, hmg-1.2, smo-1, K12C11.7, top-3B,
tsen-34, let-607, cct-8, Y55F3AR.2, miro-1, imb-3, miz-1, ZK816.3, tmed-10, F46H5.2, hsp-3, eif-3.B, C15H9.5, rps-23, dpm-3, Y59A8B.24, vamp-7, znf-236, clec-122, zfr-1, Y105C5A.1273, npp-18, eef-1G, ctf-4, ntl-2.1,
chd-7, F56H6.2, F56B3.6, ins-39, mig-5, kin-29, hsp-60, cct-1, Y22D7AL.10, srg-16, rps-15A, polh-1, mgrn-1, rsd-3, egl-10, C06H5.14, dpy-23, athp-2, F14F7.5, mtm-3, glit-1, fbxa-36, dnj-14, F57G12.1, sucl-1,
nmat-2, epg-9, sptf-3, seip-1, cbp-1, spd-5, npp-6, R12A1.3, hat-1, M03C11.3, uggt-1, his-64, his-63, sco-1, let-526, Y39B6A.43, agns-1, C01F1.6, rml-4, F33H2.3, trap-1, tbc-9, seld-1, gsa-1, ppm-2,
rpl-41.2, rpl-41.1, gnrr-1, rps-3, sna-3, srh-170, nrde-2, madd-3, him-6, bag-1, atad-3, K07C5.13, set-20, cacn-1, ufd-2, his-37, acs-19, C50F4.6, hrg-6, cdk-14, F53C11.5, zig-9, epg-7, rpl-10a, Y71F9AL.9,
F09C8.2, srbc-83, mrpl-45, Y119D3B.12, F11A6.16, che-14, pqn-80, cgh-1, C07H6.9, ida-1, zfp-3, sms-2, mrps-35, arr-1, unc-112, Y105E8A.14, T26A8.4, pdtf-1, tag-340, nhl-2, jtr-1, Y77E11A.7, F28F8.7, msp-58, gei-4,
afd-1, ZK354.3, top-2, sra-12, npp-3, gst-18, gst-17, F36A2.7, twf-2, siah-1, mrck-1, ins-37, Y60A9A.1, Y54G2A.73, gtnt-46, R09F10.8, wrb-1, unc-115, slc-17.6, Y61A9LA.7, gst-35, F08G2.8, din-1, hex-3, fbxb-85,
tmie-1, unc-76, srg-10, pod-2, hmr-1, W09B6.4, C18B12.4, ntl-11, tric-1B.1, hil-7, gtnt-25, trap-2, pqn-87, nhr-280, ile-2, hrpk-1, his-60, his-59, F53A3.7, H39E23.3, nhr-1, let-70, klc-1, atg-7, Y53F4B.26,
sars-2, fshr-1, cox-4, rpl-7, rab-11.1, his-6, his-5, syd-2, F30B5.11, C02F12.8, B0284.3, unc-60, snt-3, set-26, mpc-1, tsr-2, R07E5.11, F53E2.2, F36H9.10, exos-8, epc-1, ZC506.1, Y111B2A.12, plrg-1, npl-4.2,
npl-4.1, eif-3.L, Y39B6A.42, R08C7.11, F54D5.5, F46B3.23, syf-2, cpsf-1, Y105E8A.21, K04G7.1, W07G4.2, F07H5.13, spc-1, prx-1, eelo-2, C33A12.4, C33A12.3, sec-61.A, rps-18, F16B12.6, peb-1, cnnm-2, T26C11.2, R04E5.9, F21F3.2,
egl-30, Y53G8AM.2, C53H9.4, rpn-3, ndk-1, hsp-110, Y38F2AR.12, cert-1, ptc-1, act-4, F55H12.7, nssp-73, vha-8, unc-14, mcrs-1, his-32, his-31, atp-1, atf-6, W05H12.4, R04F11.5, R04F11.2, C17H12.2, C01A2.1, mdl-1,
Y73F8A.15, ttll-4, scpl-1, adpr-1, Y43F8B.2, rps-3A, nra-3, ifet-1, asd-1, Y60C6A.2, F18H3.1, hsp-90, ebp-3, ebp-1, C47E8.4, C47E8.11, zipt-15, srv-11, epg-6, crh-2, cox-6A, F58D5.5, myrf-1, lgl-1, F35B3.3,
mdt-20, F48C1.3, supr-1, sec-15, dnj-28, F17E5.2, C28G1.2, rps-16, rpl-9, mut-15, lpd-7, fib-1, sym-4, fau-1, rpl-39, F31E3.6, C26F1.3, B0205.1, plst-1, Y54F10AM.11, tmem-258, srx-68, pdi-2, mdt-26, ift-43,
fut-3, Y82E9BR.18, dhhc-3, usp-48, rab-6.1, pqn-59, npp-8, fzr-1, cyp-33A1, K06H7.2, F30A10.9, vha-18, smu-2, rab-1, pos-1, mrpl-15, malt-1, ceh-38, Y49F6B.8, Y25C1A.8, F10D7.5, C39F7.5, snu-23, F59E12.6, F59E12.15,
gst-10, Y54G2A.26, B0348.10, src-1, ile-1, ceh-39, Y71F9B.1, T26C11.9, R04B5.1, F22B3.5, calu-1, lin-59, T25D1.3, taf-12, set-4, myrf-2, fust-1, eif-2Bgamma, dhhc-9, bra-1, tim-1, sri-31, sri-28, ruvb-1, gpa-16,
clpr-4, clpr-3, Y75B8A.23, C16C8.10, mob-3, scpl-3, nphp-2, eif-4A3, dsl-3, Y52D5A.2, Y41D4B.11, F49F1.12, F33H2.8, rpl-13, ppw-1, cas-2, T10B5.3, R03H10.4, H20E11.3, C34C12.8, zip-2, vha-12, vang-1, unc-16, tra-3,
spat-1, rpsa-1, rpn-9, rbg-3, rab-5, mrpl-37, lin-38, lin-23, klp-13, jhdm-1, immt-1, hyl-2, dld-1, T06D8.9, nspg-9, F57G4.10, F57C2.5, F21C10.10, F19B10.1, B0393.8, Y73F4A.1, phip-1, maa-1, lin-28, his-56,
his-55, his-46, his-45, cids-2, C18D11.3, imp-2, enpl-1, vav-1, ran-1, cct-7, T10B5.4, dkc-1, B0035.21, sna-1, hrpa-1, grk-1, ced-1, Y51F10.3, F19C6.2, C55A6.10, C55A6.1, pab-2, Y43F8C.3, usp-39, rpl-35A,
nhr-47, mak-2, farl-11, dnj-19, daf-19, cey-1, asb-2, M02D8.3, mca-3, ints-4, faxc-2, T23G5.2, F28H1.5, unc-84, mig-38, F40F11.3, uri-1, txdc-9, rab-7, pqn-39, popl-1, nhr-76, mrps-17, mex-1, mdt-18,
lin-9, lam-1, cye-1, Y106G6E.8, W03F8.4, W03C9.5, K07C5.3, spcs-2, mrg-1, hel-1, Y10G11A.1, C26D10.4, nhr-48, W04A8.6, T28B8.1, ubxn-6, ttc-7, sknr-1, rpl-28, mrpl-49, eif-1.A, ddp-1, cls-2, atg-16.1, T02E1.2,
R107.5, H06H21.37, wshc-2, aakg-1, Y43H11AL.1, srh-171, Y57E12AL.2, K10C3.4, F58D12.3, uda-1, tmem-107, rps-26, ptr-9, pgs-1, ifb-2, swsn-3, rpb-11, pfs-2, gmps-1, cap-2, attf-2, agl-1, Y105C5A.15, W01G7.4, F52G2.3,
F09G2.2, C44B12.6, hpo-39, his-72, gck-3, cpg-9, D1081.19, xbp-1, wwp-1, unc-69, unc-50, tram-1, sas-7, ostf-4, npp-14, mrps-21, mfsd-13.1, mars-1, jmjd-1.2, imb-1, gex-2, cel-1, Y41D4A.6, Y41D4A.4, dnbp-1,
F58B3.6, F29B9.11, C24F3.2, rps-11, chmp-7, W01D2.3, icd-2, sld-2, larp-5, eef-1A.2, Y54G11A.2, T16G1.9, T16G1.18, zhit-1, crt-1, ZC13.1, T28D9.11, T28D9.1, utx-1, unc-22, unc-108, rpl-5, cpz-1, col-38, ZK617.26,
Y87G2A.18, Y87G2A.1, kola-3, srh-19, Y24D9A.7, hrpr-1, sap-140, xpf-1, tars-1, kel-1, gpb-1, gadr-4, Y7A5A.24, F44E5.17, cyp-25A4, wapl-1, htz-1, cgef-1, ears-1, pars-1

Factor: hcp-6 (Condensin-2 complex subunit hcp-6)
